DrugBank Drug Targets
Organism: Homo sapiens
Source: Harmonizome
Sets of proteins targeted by drugs by manual literature curation

## 4-(3-amino-1H-indazol-5-yl)-N-tert-butylbenzenesulfonamide
Genes: JAK2

## 5-METHYL-3-(9-OXO-1,8-DIAZA-TRICYCLO[10.6.1.013,18]NONADECA-12(19),13,15,17-TETRAEN-10-YLCARBAMOYL)-HEXANOIC ACID
Genes: MMP7

## N-{(4s)-4-Amino-5-[(2-Aminoethyl)Amino]Pentyl}-N'-Nitroguanidine
Genes: NOS1, NOS3

## 8-(2-Chloro-3,4,5-Trimethoxy-Benzyl)-9-Pent-4-Ylnyl-9h-Purin-6-Ylamine
Genes: HSP90AA1

## N-{2,4-difluoro-3-[(5-pyridin-3-yl-1H-pyrrolo[2,3-b]pyridin-3-yl)carbonyl]phenyl}ethanesulfonamide
Genes: BRAF

## 4-(1R,3AS,4R,8AS,8BR)-[1-DIFLUOROMETHYL-2-(4-FLUOROBENZYL)-3-OXODECAHYDROPYRROLO[3,4-A]PYRROLIZIN-4-YL]BENZAMIDINE
Genes: F2

## 4-[(5-CHLOROINDOL-2-YL)SULFONYL]-2-(2-METHYLPROPYL)-1-[[5-(PYRIDIN-4-YL)PYRIMIDIN-2-YL]CARBONYL]PIPERAZINE
Genes: F10

## 9-ACETYL-2,3,4,9-TETRAHYDRO-1H-CARBAZOL-1-ONE
Genes: CREBBP

## 2-(1H-imidazol-1-yl)-9-methoxy-8-(2-methoxyethoxy)benzo[c][2,7]naphthyridin-4-amine
Genes: PDPK1

## Myo-Inositol
An inositol having myo- configuration. (Chemical Entities of Biological Interest Ontology, CHEBI_17268)
Genes: CDIPT, GBA1

## 3-({4-[(5-chloro-1,3-benzodioxol-4-yl)amino]pyrimidin-2-yl}amino)benzenesulfonamide
Genes: EPHB4

## 2-CHLORO-N-[(3R)-2-OXO-1,2,3,4-TETRAHYDROQUINOLIN-3-YL]-6H-THIENO[2,3-B]PYRROLE-5-CARBOXAMIDE
Genes: PYGM

## (4R)-7,8-dichloro-1',9-dimethyl-1-oxo-1,2,4,9-tetrahydrospiro[beta-carboline-3,4'-piperidine]-4-carbonitrile
Genes: DAPK3, PIM1

## Serum albumin iodonated
Genes: AMBP, APOE, SAA1

## S-Acetyl-Cysteine
Genes: KAT5

## 1-((1R)-1-(HYDROXYMETHYL)-3-{6-[(3-PHENYLPROPANOYL)AMINO]-1H-INDOL-1-YL}PROPYL)-1H-IMIDAZOLE-4-CARBOXAMIDE
Genes: ADA

## 2-(3-CHLORO-6-{[2,2-DIFLUORO-2-(1-OXIDOPYRIDIN-2-YL)ETHYL]AMINO}-1-OXIDOPYRIDIN-2-YL)-N-[1-(3-CHLOROPHENYL)ETHYL]ACETAMIDE
Genes: F2

## 6-[2-(3'-METHOXYBIPHENYL-3-YL)ETHYL]PYRIDIN-2-AMINE
Genes: BACE1

## PYRIMIDINE-4,6-DICARBOXYLIC ACID BIS-[(PYRIDIN-3-YLMETHYL)-AMIDE]
Genes: MMP13

## 2,3,4,5,6-Pentafluorobenzyl Alcohol
An organofluorine compound that is benzyl alcohol substituted by fluoro groups at positions 2, 3, 4, 5 and 6. (Chemical Entities of Biological Interest Ontology, CHEBI_44903)
Genes: ADH1C

## N-{3-[5-(1H-1,2,4-triazol-3-yl)-1H-indazol-3-yl]phenyl}furan-2-carboxamide
Genes: MAPK9

## 2-({[3-(3,4-dihydroisoquinolin-2(1H)-ylsulfonyl)phenyl]carbonyl}amino)benzoic acid
Genes: PPARD

## 2-(6-CHLORO-3-{[2,2-DIFLUORO-2-(2-PYRIDINYL)ETHYL]AMINO}-2-OXO-1(2H)-PYRAZINYL)-N-[(2-FLUORO-3-METHYL-6-PYRIDINYL)METHYL]ACETAMIDE
Genes: F2

## 4-Hydroxy-1,2,5-Oxadiazole-3-Carboxylic Acid
A 1,2,5-oxadiazole that has formula C3H2N2O4. (Chemical Entities of Biological Interest Ontology, CHEBI_44828)
Genes: LDHB

## 2-ACETYLAMINO-4-METHYL-PENTANOIC ACID (1-FORMYL-2-PHENYL-ETHYL)-AMIDE
Genes: CTRB1

## 2-[(2,4-DICHLOROBENZOYL)AMINO]-5-(PYRIMIDIN-2-YLOXY)BENZOIC ACID
An aryloxypyrimidine that has formula C18H11Cl2N3O4. (Chemical Entities of Biological Interest Ontology, CHEBI_47621)
Genes: NCOA2, PPARG, RXRA

## 7-(5-DEOXY-BETA-D-RIBOFURANOSYL)-5-IODO-7H-PYRROLO[2,3-D]PYRIMIDIN-4-AMINE
A N-glycosylpyrrolopyrimidine that has formula C11H13IN4O3. (Chemical Entities of Biological Interest Ontology, CHEBI_40125)
Genes: ADK

## Natural alpha interferon
Genes: IFNAR1

## 2',4'-DICHLORO-4-HYDROXY-1,1'-BIPHENYL-3-CARBOXYLIC ACID
Genes: TTR

## 4-({[(4-METHYLPIPERAZIN-1-YL)AMINO]CARBONOTHIOYL}AMINO)BENZENESULFONAMIDE
A N-methylpiperazine that has formula C12H19N5O2S2. (Chemical Entities of Biological Interest Ontology, CHEBI_44239)
Genes: CA2

